# Single cell expression cluster 14: Oligodendrocyte progenitor cells - Development & myelination

Organism: Homo sapiens
Source: Human Protein Atlas

Genes (97):
- SEMA5B (semaphorin 5B)
- OLIG2 (oligodendrocyte transcription factor 2)
- SALL3 (spalt like transcription factor 3)
- KCNIP3 (potassium voltage-gated channel interacting protein 3)
- PCDHA3 (protocadherin alpha 3)
- NUP42 (nucleoporin 42)
- ASIC1 (acid sensing ion channel subunit 1)
- TNK2 (tyrosine kinase non receptor 2)
- SIRT2 (sirtuin 2)
- SCRG1 (stimulator of chondrogenesis 1)
- GPR17 (G protein-coupled receptor 17)
- CTSO (cathepsin O)
- HIP1R (huntingtin interacting protein 1 related)
- MAML2 (mastermind like transcriptional coactivator 2)
- EBF4 (EBF transcription factor 4)
- NEU4 (neuraminidase 4)
- TNR (tenascin R)
- BCAN (brevican)
- SCD5 (stearoyl-CoA desaturase 5)
- MOB3B (MOB kinase activator 3B)
- DLG1 (discs large MAGUK scaffold protein 1)
- PLPPR1 (phospholipid phosphatase related 1)
- DLL3 (delta like canonical Notch ligand 3)
- DSCAM (DS cell adhesion molecule)
- PHYHIPL (phytanoyl-CoA 2-hydroxylase interacting protein like)
- LUZP2 (leucine zipper protein 2)
- AC011043.1
- ENSG00000285837
- PHACTR3 (phosphatase and actin regulator 3)
- NCKAP5 (NCK associated protein 5)
- SMOC1 (SPARC related modular calcium binding 1)
- CPAP (centrosome assembly and centriole elongation protein)
- MEGF11 (multiple EGF like domains 11)
- PACC1 (proton activated chloride channel 1)
- PCDHGC3 (protocadherin gamma subfamily C, 3)
- OLIG1 (oligodendrocyte transcription factor 1)
- SOX6 (SRY-box transcription factor 6)
- AMZ1 (archaelysin family metallopeptidase 1)
- KAZN (kazrin, periplakin interacting protein)
- LYPD1 (LY6/PLAUR domain containing 1)
- KAT2B (lysine acetyltransferase 2B)
- ZCCHC24 (zinc finger CCHC-type containing 24)
- COL20A1 (collagen type XX alpha 1 chain)
- COL11A1 (collagen type XI alpha 1 chain)
- GAL3ST1 (galactose-3-O-sulfotransferase 1)
- NLGN2 (neuroligin 2)
- MYT1 (myelin transcription factor 1)
- MKRN3 (makorin ring finger protein 3)
- CTTNBP2 (cortactin binding protein 2)
- NRCAM (neuronal cell adhesion molecule)
- ANGEL1 (angel homolog 1)
- SOX8 (SRY-box transcription factor 8)
- NKAIN4 (sodium/potassium transporting ATPase interacting 4)
- CSPG5 (chondroitin sulfate proteoglycan 5)
- ZNF730 (zinc finger protein 730)
- GRID1 (glutamate ionotropic receptor delta type subunit 1)
- EPN2 (epsin 2)
- ZNF469 (zinc finger protein 469)
- RFTN2 (raftlin family member 2)
- CACNG4 (calcium voltage-gated channel auxiliary subunit gamma 4)
- OPHN1 (oligophrenin 1)
- TMEM163 (transmembrane protein 163)
- PLPP4 (phospholipid phosphatase 4)
- PCDHA5 (protocadherin alpha 5)
- GALNT13 (polypeptide N-acetylgalactosaminyltransferase 13)
- KLRC3 (killer cell lectin like receptor C3)
- MTCL2 (microtubule crosslinking factor 2)
- PRICKLE1 (prickle planar cell polarity protein 1)
- SEMA5A (semaphorin 5A)
- UST (uronyl 2-sulfotransferase)
- KCNMB2 (potassium calcium-activated channel subfamily M regulatory beta subunit 2)
- LRRN1 (leucine rich repeat neuronal 1)
- PCDHA6 (protocadherin alpha 6)
- SLC35F1 (solute carrier family 35 member F1)
- HMX1 (H6 family homeobox 1)
- DSEL (dermatan sulfate epimerase like)
- MMP16 (matrix metallopeptidase 16)
- GPR37L1 (G protein-coupled receptor 37 like 1)
- LANCL2 (LanC like glutathione S-transferase 2)
- EPHB1 (EPH receptor B1)
- PPP2R2B (protein phosphatase 2 regulatory subunit Bbeta)
- XYLT1 (xylosyltransferase 1)
- BCAS1 (brain enriched myelin associated protein 1)
- PCDHA4 (protocadherin alpha 4)
- PTPRZ1 (protein tyrosine phosphatase receptor type Z1)
- BMPER (BMP binding endothelial regulator)
- P2RX7 (purinergic receptor P2X 7)
- TNS3 (tensin 3)
- ADGRL3 (adhesion G protein-coupled receptor L3)
- ZNF462 (zinc finger protein 462)
- LRRC4C (leucine rich repeat containing 4C)
- PLXNB3 (plexin B3)
- CAMSAP2 (calmodulin regulated spectrin associated protein family member 2)
- NLGN3 (neuroligin 3)
- NLGN4Y (neuroligin 4 Y-linked)
- NOVA1 (NOVA alternative splicing regulator 1)
- TPCN2 (two pore segment channel 2)
